PD048634
Homo sapiens, Probes & Drugs

Targets (21):
- ADRA2A (adrenoceptor alpha 2A): biochemical pActivity 6.84
- ADRA2B (adrenoceptor alpha 2B): biochemical pActivity 6.2
- ADRA2C (adrenoceptor alpha 2C): biochemical pActivity 6.63
- CHRM1 (cholinergic receptor muscarinic 1): biochemical pActivity 6.19
- CHRM2 (cholinergic receptor muscarinic 2): biochemical pActivity 5.69
- CHRM3 (cholinergic receptor muscarinic 3): biochemical pActivity 6.47
- CHRM4 (cholinergic receptor muscarinic 4): biochemical pActivity 6.28
- CHRM5 (cholinergic receptor muscarinic 5): biochemical pActivity 6.06
- CNR2 (cannabinoid receptor 2): biochemical pActivity 5.05
- DRD1 (dopamine receptor D1): biochemical pActivity 5.3
- DRD2 (dopamine receptor D2): biochemical pActivity 5.17
- HRH1 (histamine receptor H1): biochemical pActivity 5.24
- HTR1A (5-hydroxytryptamine receptor 1A): biochemical pActivity 6.83
- HTR1B (5-hydroxytryptamine receptor 1B): biochemical pActivity 6.73
- HTR1D (5-hydroxytryptamine receptor 1D): biochemical pActivity 8.85
- HTR1E (5-hydroxytryptamine receptor 1E): biochemical pActivity 6.96
- HTR2A (5-hydroxytryptamine receptor 2A): biochemical pActivity 7.94
- HTR2B (5-hydroxytryptamine receptor 2B): biochemical pActivity 9.05
- HTR2C (5-hydroxytryptamine receptor 2C): biochemical pActivity 7.97
- HTR6 (5-hydroxytryptamine receptor 6): biochemical pActivity 6.82
- HTR7 (5-hydroxytryptamine receptor 7): biochemical pActivity 6.22
